Organism: Saccharomyces cerevisiae S288C
Source: Alliance of Genome Resources disease annotations
Evidence codes: IEA electronic annotation; ISS sequence or structural similarity

Associated genes (10):
- SKO1 (Sko1p): marker via orthology, IEA based on Atf2 (Rno)
- AQY3 (Aqy3p): marker via orthology, IEA based on Aqp9 (Rno)
- COF1 (cofilin): implicated via orthology, IEA based on Cfl1 (Rno)
- FPS1 (Fps1p): marker via orthology, IEA based on Aqp9 (Rno)
- PRP45 (mRNA splicing protein PRP45): marker via orthology, IEA based on Snw1 (Rno)
- ACO1 (aconitate hydratase ACO1): implicated, ISS based on ACO2 (Hsa) PMID:25351951
- RHO1 (Rho family GTPase RHO1): marker via orthology, IEA based on Rhoa (Rno)
- AQY1 (Aqy1p): marker via orthology, IEA based on Aqp4 (Rno)
- CDC28 (cyclin-dependent serine/threonine-protein kinase CDC28): marker via orthology, IEA based on Cdk2 (Rno)
- PTP1 (tyrosine protein phosphatase PTP1): marker via orthology, IEA based on Ptpn5 (Rno)

Further genes annotated to more specific terms (48):
- CTT1 (catalase T)
- YTA12 (m-AAA protease subunit YTA12)
- GYP8 (GTPase-activating protein GYP8)
- PCP1 (rhomboid protease PCP1)
- PNS1 (Pns1p)
- ATP6 (F1F0 ATP synthase subunit a)
- SDH1 (succinate dehydrogenase flavoprotein subunit SDH1)
- MCT1
- RIM1 (Rim1p)
- PRS2 (ribose phosphate diphosphokinase subunit PRS2)
- ARH1 (NADPH-adrenodoxin reductase)
- RPL24A (60S ribosomal protein eL24 RPL24A)
- PRS4 (ribose phosphate diphosphokinase subunit PRS4)
- SDH9 (succinate dehydrogenase SDH9)
- MET13 (methylenetetrahydrofolate reductase (NAD(P)H) MET13)
- COQ4 (ubiquinone biosynthesis protein COQ4)
- IRA1 (GTPase-activating protein IRA1)
- RPL24B (60S ribosomal protein eL24 RPL24B)
- PRS3 (ribose phosphate diphosphokinase subunit PRS3)
- TIM13 (protein translocase subunit TIM13)
- TIM8 (protein transporter TIM8)
- GTT2 (glutathione transferase GTT2)
- CTS2 (putative chitinase)
- TUB3 (alpha-tubulin TUB3)
- ETR1 (enoyl-)
- HIT1 (Hit1p)
- ENV9 (Env9p)
- SNF8 (ESCRT-II subunit protein SNF8)
- YAH1 (adrenodoxin)
- YIM1 (Yim1p)
- MGM1 (dynamin-related GTPase MGM1)
- PAC2 (Pac2p)
- VPS30 (beclin 1)
- AFG3 (AAA family ATPase AFG3)
- IRA2 (Ras GTPase activating protein IRA2)
- SOD1 (superoxide dismutase SOD1)
- PRS1 (ribose phosphate diphosphokinase subunit PRS1)
- TUB1 (alpha-tubulin TUB1)
- MSM1 (methionine--tRNA ligase MSM1)
- MET12 (methylenetetrahydrofolate reductase (NAD(P)H) MET12)
- SOD2 (superoxide dismutase SOD2)
- SEC31 (Sec31p)
- DNM1 (dynamin-related GTPase DNM1)
- YME1 (i-AAA protease YME1)
- CTA1 (catalase A)
- NDI1 (NADH-ubiquinone reductase (H(+)-translocating) NDI1)
- HSP60 (chaperone ATPase HSP60)
- SNC1 (SNAP receptor SNC1)

Disease: optic nerve disease
A cranial nerve disease that is located in the optic nerve.
Identifier: DOID:1891
Synonyms: cranial nerve II diseases; cranial nerve II disorder; disorder of the second nerve; Neural Optical Lesion; neural-optical lesions; Optic Disk Disorder
Parent terms: is a eye disease; is a cranial nerve disease
Child terms with annotated genes: anterior ischemic optic neuropathy (3); optic neuritis (6); low tension glaucoma (2); optic nerve neoplasm (2); optic atrophy (38)
